Phenotype: long range axon migration variant
Species: Caenorhabditis elegans
Database: WormBase phenotype annotations
Description: Animals exhibit axons with migration behaviors that differ from those observed in control animals after the axons cross a half-way point between opposing neural cords. In C. elegans this point is marked by the lateral seam cells between the ventral and dorsal cords.
Identifier: WBPhenotype:0001984
Parent terms: is a axon outgrowth variant

Genes whose perturbation gives this phenotype (2):
- unc-6 (Netrin unc-6): (allele) WBPaper00038105
- unc-5 (Netrin receptor unc-5): (allele) WBPaper00038105
